Organism: Saccharomyces cerevisiae S288C
Source: Gene Ontology annotations
Aspect: molecular function
Evidence codes: IDA direct assay; IMP mutant phenotype

Genes annotated directly (1):
- SIW14 (putative tyrosine protein phosphatase SIW14): enables, IDA PMID:29540476; IMP PMID:29540476; IDA PMID:35640071

GO term: inositol-1,5-bisdiphosphate-2,3,4,6-tetrakisphosphate 5-diphosphatase activity
Catalysis of the reaction: 1,5-bisdiphospho-1D-myo-inositol 2,3,4,6-tetrakisphosphate + H2O = 1-diphospho-1D-myo-inositol 2,3,4,5,6-pentakisphosphate + phosphate + H+.
Identifier: GO:0052847
Parent terms: is a inositol bisdiphosphate tetrakisphosphate diphosphatase activity
